# monoatomic cation transmembrane transport

Organism: Aspergillus nidulans FGSC A4
Source: Gene Ontology annotations
Aspect: biological process
Evidence codes: IEA electronic annotation

The process in which a monoatomic cation is transported across a membrane. Monatomic cations (also called simple cations) are positively charged ions consisting of exactly one atom.

Genes annotated directly: involved in, IEA (17):
ANIA_00229, ANIA_01628, ANIA_02880, ANIA_03117, ANIA_04266, ANIA_04510, ANIA_05049, ANIA_06071, ANIA_06642, ANIA_08069, ANIA_08791, ANIA_08864, ANIA_10056, ANIA_10136, ANIA_10155, ANIA_10982, ctpA

Further genes annotated to more specific terms (227):
ANIA_00042, ANIA_00110, ANIA_00233, ANIA_00250, ANIA_00318, ANIA_00357, ANIA_00471, ANIA_00501, ANIA_00713, ANIA_00924, ANIA_00938, ANIA_00943, ANIA_01022, ANIA_01076, ANIA_01109, ANIA_01133, ANIA_01195, ANIA_01211, ANIA_01276, ANIA_01290, ANIA_01523, ANIA_01577, ANIA_01795, ANIA_01797, ANIA_01830,
ANIA_01865, ANIA_01889, ANIA_01920, ANIA_02218, ANIA_02288, ANIA_02315, ANIA_02414, ANIA_02466, ANIA_02475, ANIA_02544, ANIA_02584, ANIA_02585, ANIA_02601, ANIA_02614, ANIA_02665, ANIA_02814, ANIA_02827, ANIA_02934, ANIA_02947, ANIA_02958, ANIA_02974, ANIA_02977, ANIA_03088, ANIA_03115, ANIA_03168,
ANIA_03199, ANIA_03204, ANIA_03209, ANIA_03220, ANIA_03223, ANIA_03231, ANIA_03233, ANIA_03261, ANIA_03357, ANIA_03498, ANIA_03515, ANIA_03681, ANIA_03781, ANIA_03813, ANIA_03836, ANIA_03990, ANIA_04131, ANIA_04148, ANIA_04150, ANIA_04277, ANIA_04288, ANIA_04297, ANIA_04478, ANIA_04508, ANIA_04590,
ANIA_04621, ANIA_04630, ANIA_04718, ANIA_04814, ANIA_04859, ANIA_04990, ANIA_05029, ANIA_05035, ANIA_05050, ANIA_05067, ANIA_05083, ANIA_05088, ANIA_05104, ANIA_05167, ANIA_05187, ANIA_05263, ANIA_05304, ANIA_05347, ANIA_05367, ANIA_05551, ANIA_05606, ANIA_05629, ANIA_05633, ANIA_05636, ANIA_05734,
ANIA_05743, ANIA_05821, ANIA_05856, ANIA_05860, ANIA_05880, ANIA_05917, ANIA_06053, ANIA_06077, ANIA_06098, ANIA_06115, ANIA_06127, ANIA_06232, ANIA_06255, ANIA_06299, ANIA_06387, ANIA_06412, ANIA_06454, ANIA_06631, ANIA_06669, ANIA_06690, ANIA_06805, ANIA_06811, ANIA_06831, ANIA_06834, ANIA_06845,
ANIA_06848, ANIA_06923, ANIA_06940, ANIA_06986, ANIA_07067, ANIA_07088, ANIA_07097, ANIA_07119, ANIA_07173, ANIA_07250, ANIA_07344, ANIA_07351, ANIA_07510, ANIA_07571, ANIA_07603, ANIA_07667, ANIA_07673, ANIA_07826, ANIA_07866, ANIA_07938, ANIA_08021, ANIA_08022, ANIA_08029, ANIA_08084, ANIA_08100,
ANIA_08112, ANIA_08130, ANIA_08219, ANIA_08347, ANIA_08394, ANIA_08400, ANIA_08448, ANIA_08464, ANIA_08467, ANIA_08737, ANIA_08842, ANIA_08889, ANIA_08956, ANIA_08966, ANIA_08972, ANIA_09107, ANIA_09146, ANIA_09169, ANIA_09173, ANIA_09184, ANIA_09295, ANIA_09472, ANIA_10203, ANIA_10229, ANIA_10235,
ANIA_10250, ANIA_10305, ANIA_10343, ANIA_10626, ANIA_10658, ANIA_10876, ANIA_10891, ANIA_11011, ANIA_11029, ANIA_11037, ANIA_11107, ANIA_11138, ANIA_11251, ANIA_11303, ANIA_11332, ANIA_11347, ANIA_11444, ANID_20000, ANID_20001, ANID_20002, ANID_20004, ANID_20005, ANID_20007, ANID_20008, ANID_20010,
ANID_20011, ANID_20012, ANID_20014, ANID_20017, ANID_20018, ANID_20019, atm1, atp4, atp8, atp9, cch1, fmqE, hmt1, hxt8, mfsA, mrsA, pmcA, pmcB, pmcC, pmr1, qutD, rip1, yvc1, zrfA, zrfB,
zrfC, zrfD

Identifier: GO:0098655
Parent terms: is a monoatomic cation transport; is a monoatomic ion transmembrane transport
Child terms with annotated genes: cobalt ion transport (1); iron ion transmembrane transport (6); copper ion transmembrane transport (6); nickel cation transmembrane transport (1); sodium ion transmembrane transport (14); cadmium ion transmembrane transport (1); calcium ion transmembrane transport (25); manganese ion transmembrane transport (4); zinc ion transmembrane transport (10); potassium ion transmembrane transport (11); proton transmembrane transport (165); magnesium ion transmembrane transport (11)
